PMC7046734-41467 2020 14931 MOESM4 ESM.xlsx-CB-specific down-regulated-Gene Symbol
Homo sapiens, Enrichr library Rummagene signatures

Study: PMC7046734
Set type: gene sets mined from supplementary tables of open-access papers
Resource: https://rummagene.com/

Labelled down (115):
- RGL3 (ral guanine nucleotide dissociation stimulator like 3)
- ZNF414 (zinc finger protein 414)
- IL20RB (interleukin 20 receptor subunit beta)
- ANO8 (anoctamin 8)
- NEB (nebulin)
- CLSTN2 (calsyntenin 2)
- PLSCR3 (phospholipid scramblase 3)
- TSHR (thyroid stimulating hormone receptor)
- PLCB3 (phospholipase C beta 3)
- ALDOC (aldolase, fructose-bisphosphate C)
- ZFHX2 (zinc finger homeobox 2)
- PCBP4 (poly(rC) binding protein 4)
- GRID2IP (Grid2 interacting protein)
- ACP6 (acid phosphatase 6, lysophosphatidic)
- CDC20 (cell division cycle 20)
- DGKH (diacylglycerol kinase eta)
- SHANK2 (SH3 and multiple ankyrin repeat domains 2)
- PURA (purine rich element binding protein A)
- TARBP2 (TARBP2 subunit of RISC loading complex)
- TTLL3 (tubulin tyrosine ligase like 3)
- DUS3L (dihydrouridine synthase 3 like)
- TRABD2B (TraB domain containing 2B)
- PPP1R16B (protein phosphatase 1 regulatory subunit 16B)
- MTHFSD (methenyltetrahydrofolate synthetase domain containing)
- STK10 (serine/threonine kinase 10)
- EPOR (erythropoietin receptor)
- TSPAN18 (tetraspanin 18)
- RABGAP1L (RAB GTPase activating protein 1 like)
- NFAT5 (nuclear factor of activated T cells 5)
- CRTC3 (CREB regulated transcription coactivator 3)
- SYNE4 (spectrin repeat containing nuclear envelope family member 4)
- ADAMTS10 (ADAM metallopeptidase with thrombospondin type 1 motif 10)
- VWA8 (von Willebrand factor A domain containing 8)
- GRB7 (growth factor receptor bound protein 7)
- SLC25A29 (solute carrier family 25 member 29)
- GCHFR (GTP cyclohydrolase I feedback regulator)
- RPRML (reprimo like)
- TRIM9 (tripartite motif containing 9)
- GARNL3 (GTPase activating Rap/RanGAP domain like 3)
- CGNL1 (cingulin like 1)
- NCOR1 (nuclear receptor corepressor 1)
- SLC6A6 (solute carrier family 6 member 6)
- LUC7L2 (LUC7 like 2, pre-mRNA splicing factor)
- CSTF3 (cleavage stimulation factor subunit 3)
- BMP1 (bone morphogenetic protein 1)
- PLVAP (plasmalemma vesicle associated protein)
- SYNE2 (spectrin repeat containing nuclear envelope protein 2)
- ERP29 (endoplasmic reticulum protein 29)
- TELO2 (telomere maintenance 2)
- HSD3B7 (hydroxy-delta-5-steroid dehydrogenase, 3 beta- and steroid delta-isomerase 7)
- RASAL1 (RAS protein activator like 1)
- CLEC16A (C-type lectin domain containing 16A)
- PCP2 (Purkinje cell protein 2)
- KCNQ2 (potassium voltage-gated channel subfamily Q member 2)
- TPRA1 (transmembrane protein adipocyte associated 1)
- SLC16A11 (solute carrier family 16 member 11)
- DNASE2 (deoxyribonuclease 2, lysosomal)
- CREG1 (cellular repressor of E1A stimulated genes 1)
- FRMPD3 (FERM and PDZ domain containing 3)
- ALKBH6 (alkB homolog 6, nucleotide demethylase)
- ATL2 (atlastin GTPase 2)
- MUS81 (MUS81 structure-specific endonuclease subunit)
- MYO15A (myosin XVA)
- CEP76 (centrosomal protein 76)
- GMPPA (GDP-mannose pyrophosphorylase A)
- NMUR1 (neuromedin U receptor 1)
- FAM107B (family with sequence similarity 107 member B)
- AIFM3 (AIF family member 3)
- GRM4 (glutamate metabotropic receptor 4)
- PRMT8 (protein arginine methyltransferase 8)
- STRN3 (striatin 3)
- CCNDBP1 (cyclin D1 binding protein 1)
- SYT7 (synaptotagmin 7)
- NAB2 (NGFI-A binding protein 2)
- STK17B (serine/threonine kinase 17b)
- SEPTIN11 (septin 11)
- SPACA6 (sperm acrosome associated 6)
- FSTL4 (follistatin like 4)
- BCAR1 (BCAR1 scaffold protein, Cas family member)
- RIN1 (Ras and Rab interactor 1)
- HMCN1 (hemicentin 1)
- SYBU (syntabulin)
- GNG13 (G protein subunit gamma 13)
- ARHGEF39 (Rho guanine nucleotide exchange factor 39)
- RMDN3 (regulator of microtubule dynamics 3)
- MPRIP (myosin phosphatase Rho interacting protein)
- TSPAN9 (tetraspanin 9)
- RGS5 (regulator of G protein signaling 5)
- NMT2 (N-myristoyltransferase 2)
- SVIL (supervillin)
- INPP5A (inositol polyphosphate-5-phosphatase A)
- UNC13D (unc-13 homolog D)
- DHRS11 (dehydrogenase/reductase 11)
- PLEKHO1 (pleckstrin homology domain containing O1)
- SRL (sarcalumenin)
- REEP2 (receptor accessory protein 2)
- SARS2 (seryl-tRNA synthetase 2, mitochondrial)
- YWHAH (tyrosine 3-monooxygenase/tryptophan 5-monooxygenase activation protein eta)
- FHIP2B (FHF complex subunit HOOK interacting protein 2B)
- CNPY1 (canopy FGF signaling regulator 1)
- ARHGAP20 (Rho GTPase activating protein 20)
- FAM135B (family with sequence similarity 135 member B)
- PLXND1 (plexin D1)
- TYMS (thymidylate synthetase)
- CNNM4 (cyclin and CBS domain divalent metal cation transport mediator 4)
- FAR2 (fatty acyl-CoA reductase 2)
- ASB11 (ankyrin repeat and SOCS box containing 11)
- METTL25B (methyltransferase like 25B)
- IGFBP5 (insulin like growth factor binding protein 5)
- CAMK1D (calcium/calmodulin dependent protein kinase ID)
- STAP2 (signal transducing adaptor family member 2)
- NSG1 (neuronal vesicle trafficking associated 1)
- MYBPC3 (myosin binding protein C3)
- CCDC63 (coiled-coil domain containing 63)
- DIPK1B (divergent protein kinase domain 1B)
